Organism: Homo sapiens
Source: HGNC gene groups

Members (5):
ADCK1, ADCK2, ADCK5, COQ8A, COQ8B

Gene group: ADCK family (ADCK)
The AarF domain-containing kinase (ADCK) family of proteins is a group of putative mitochondrial kinases believed to play a pivotal role in regulating mitochondrial functions and cellular metabolism. Currently, five isoforms of ADCK proteins have been identified. Although the precise functions of each isoform remain largely undefined, the ADCK kinase family is involved in coenzyme Q (CoQ) biosynthesis, maintenance of mitochondrial homeostasis, and tumorigenesis. References: PMID:40565246.
Identifier: HGNC group 3628
